protein demethylase activity (GO:0140457)
Homo sapiens, miEAA, GO Annotations indirect mature

microRNAs (3):
hsa-miR-1260b, hsa-miR-484, hsa-miR-92a-3p
